# Congenital hemihypertrophy

Organism: Homo sapiens
Source: DisGeNET, curated associations
Class: Congenital Abnormality

Associated genes (4):
- H19 (H19 imprinted maternally expressed transcript): score 0.41; ORPHANET; 3 papers
- IGF2 (insulin like growth factor 2): score 0.40; ORPHANET; 1 papers
- KCNQ1OT1 (KCNQ1 opposite strand/antisense transcript 1): score 0.40; ORPHANET; 2 papers
- PTEN (phosphatase and tensin homolog): score 0.31; GENOMICS_ENGLAND; 0 papers

UMLS: C0332890
